Organism: Homo sapiens
Source: miEAA, miRWalk GO mature

microRNAs (11):
hsa-miR-106b-5p, hsa-miR-615-3p, hsa-miR-132-3p, hsa-miR-335-5p, hsa-miR-34a-5p, hsa-miR-25-3p, hsa-miR-155-5p, hsa-miR-16-5p, hsa-miR-125b-5p, hsa-miR-1-3p, hsa-miR-191-5p

microRNA set: GO0006069 ethanol oxidation
